# AT3G12730 binding targets (part 1 of 2)

Organism: Arabidopsis thaliana
Source: Plant Cistrome DAP-seq (O'Malley et al. 2016)
Assay: DAP-seq on PCR-amplified, unmethylated leaf genomic DNA
Peaks: 10750
Target rule: peak summit from 1,000 bp upstream to 200 bp downstream of the gene start

Genes with a peak near their start (3401):
AT1G67540, GSTL2, AAT, AT2G03505, AT5G18630, NIH, AT5G04840, AT3G46750, HD2B, PRXCB, AT1G68230, AT2G25910, AT1G22600, LRL3, AT3G18880, AT3G03790, FYPP3, AT1G04340, AT3G29830, AT1G28500, ARI8, CYP86A2, AT4G23900, AT3G04040, U2B'',
SYP81, AT1G58235, iPGAM1, SNL3, AT5G44705, LEA18, AT3G56310, SCPL43, VDAC2, AT2G41620, NET1B, AT1G21010, AT3G47120, AT1G31910, AT5G23600, AT2G37470, AT1G72580, PYL3, AT2G20400, SIP1, DGD2, AT5G56730, NFXL1, NAC13, AT3G50340,
KNAT3, AT2G38365, AT2G28780, NEDD1, AT2G44130, AT4G26980, AT5G61100, TTL, OTP43, SEC8, AT1G29180, AT2G32850, INT4, AT3G30841, AT5G24460, AT4G27250, AT1G57670, RER1, AT1G26200, AT1G34200, AT3G19035, AT1G33340, UCH3, AT5G45490, AT5G45060,
AT5G53048, AT5G55210, PK1, AT5G40810, AT4G24780, APX1, AT1G48570, AT4G05270, EDA30, AMT1;5, AT3G49480, AT5G08570, AT3G03580, AT4G03811, AT5G09620, AT5G37790, OTP82, AT3G02120, HSFB4, AT3G06019, PPCK2, AT2G28450, AT5G22700, AT3G46070, AT1G12960,
AT4G04601, AT4G00670, AT1G67870, AT5G03250, AT1G58037, FMO GS-OX4, AT5G62576, AT5G58200, AT3G10440, AT1G80130, RP2, AT1G52790, RER1B, AT5G46870, GAPC2, AT5G56670, AT3G58110, AT4G19830, AT5G59945, NRS/ER, AT5G24180, AT4G38340, AT1G72250, MCC1, AT3G09570,
FADA, AT5G28442, KPL, AT2G29520, LEC2, AT5G51880, AT4G27875, AT3G05060, AT1G55630, AT3G05540, AT3G15650, SSL1, ZF2, ELF4-L2, HBP5, AT1G20135, AT2G39490, AT3G13898, CYCT1;4, AT5G02760, AT4G35380, AT1G25520, AT3G45851, AT5G12850, RNS1,
AT1G28281, PRORP1, AT5G64170, AT5G43460, AXR3, AT5G54375, PUM3, MRU1, AT4G13110, AT4G16230, AT1G80320, AT3G22030, AT2G47870, AT4G36270, AT5G05282, AT1G07885, AT1G44760, AT5G60940, AT2G01010, AT5G58020, GATA20, AT2G28330, AT3G16740, AT3G16712, AT5G64680,
PROT1, AT1G27270, AT5G47490, AT5G60240, AT1G80940, AT4G11690, AT4G34550, ARAB-1, AT1G10588, AT3G02468, PRA1.B4, AT3G07090, AT1G48325, VLN2, AT2G46040, AT2G16040, AT4G18740, PIRL2, LATE, AT4G25040, E1 ALPHA, AT1G60783, AT5G51920, AT1G22403, AT4G21880,
AT2G39850, AT5G38890, MAB1, AT2G22088, AT5G59450, AT4G02200, AT2G43141, GS1, AT2G34580, AT5G10620, AT1G54420, AT3G25120, PME1, AT2G01060, AT5G02080, AT5G52890, AT3G15260, AT4G29970, PCL1, AT5G50423, ENODL2, ECA1, AT1G24430, MIR835, AT3G15630,
AT5G28190, AT5G03390, AT1G73040, PROPEP3, AT3G48810, CP12-3, TRP1, AT1G78140, ADS1, AT5G63130, AT3G59180, CYP705A6, ORG1, AT2G32350, AT4G34090, AT3G02065, AT1G33850, PHT1;6, AT3G17380, FD4, AT4G03120, KUP11, AT3G11280, AT1G01770, AT3G50910,
AT5G25410, AT3G26612, AT4G19112, GCP2, AT1G74350, PDCB5, AT5G23640, AT5G64190, AT3G45242, AT3G20380, AT1G36070, AT3G07790, AT2G46140, UK/UPRT1, AT2G01610, AT4G18520, AT5G40520, AT3G48800, AT1G57720, MIR472, ATSYTF, AT5G15180, AT3G26730, AT3G11150, TPP,
LFY, PAP24, AT2G23300, AT4G14270, AT1G66780, AT5G25640, AT5G60290, AT1G28280, AT1G29120, AT2G15110, AT3G04650, AT5G10745, AT1G74330, AT2G38480, AT5G67490, AT3G25940, AT5G48690, ATOEP16-2, PP2C5, AT2G08986, SLD2, NTT1, ALB3, AT2G41905, EEL,
MBF1C, ABCB23, AT2G06541, NHX4, PHYC, AT4G31680, AT5G66535, AT1G69572, SPX1, AT1G67455, AT4G00305, AT1G65230, AT2G38646, AT2G15500, AT4G31110, AT5G50940, AT1G30016, ZIP5, AT3G13223, SNC4, AT4G10820, AT1G64295, AT4G18870, AT1G21327, AT1G23880,
AT2G27160, AT5G38390, AT1G67470, AT4G14368, AT1G23350, AT1G49230, LOG1, ALMT9, AT5G49200, AT5G39030, AT4G33370, AT5G18250, AT1G21380, AT1G74510, AT3G46840, ENT4, ABCG43, AT2G40230, AT1G34070, HIR2, CLT3, AT5G66340, AT3G22570, AT3G22850, AT3G01360,
AT5G11620, BOU, AT3G15410, PTR6, IAA19, AT3G49960, AT1G51080, AT4G10400, LACS6, AT3G54440, AT4G34660, AT3G56760, SHT, AT3G56250, AT1G69510, AT5G48760, CRY1, AT1G55160, AT1G10000, VPS28-2, PHT1;4, AT1G74929, mtACP2, AT1G31950, AT1G63230,
AT5G52580, PLDEPSILON, AT4G16630, PATL2, AT3G06840, AT2G36140, AT5G38180, GSR2, AT1G47278, AT1G52800, AT5G62400, AT3G13150, AT5G25080, AT2G01680, AT1G20810, AT1G05291, AT5G63120, AT3G07710, XRCC2, AT1G61415, MUTE, MYR1, AT1G02630, RTFL8, AT1G60340,
AT4G28340, AT2G16595, RTFL12, AT3G44770, AT5G51260, AT5G12010, AT4G00238, ATL2, HEXO2, AT5G54340, LGT8, AT3G54930, AT2G20562, DNF, BZIP28, AT4G08230, AT4G15660, AT3G61690, AT1G51370, AT2G01554, CYP94C1, CXE5, AT1G30800, VPS26B, ENT7,
SIGE, AT1G74730, AT3G27150, AT4G26810, AT3G58220, AT3G62422, AT1G17500, AT1G67460, AT5G14330, MBF1A, AT2G47880, AT3G03500, AT1G23650, AT5G54090, CPSUFE, AT3G04210, SOB5, AT3G44820, AT5G41190, AT3G07250, AT1G73460, RHD4, AT5G04690, GATA29, SAR1,
ABC4, RLP45, AT5G56790, PRK, PRA1.A2, AT4G09120, ABCC1, AT3G13277, AT1G51440, AT3G17460, AT2G34530, AT4G34360, AT5G01130, AT1G64590, XTH28, CSP41A, AT3G20978, TED7, AT3G45440, RDM1, AT5G15175, AT4G24950, UPS1, FMO, AT2G41710,
AtIPCS3, AT1G14710, AT1G66900, AT3G44830, AT1G80520, AT2G03010, MYB0, AT1G20250, BGAL17, BIP2, AT2G34585, AT2G17150, AT5G56325, AT1G18420, AT5G44973, AT2G29820, SDH2-3, KNATM, AT2G01275, AT5G28300, PME2, AT1G75360, PPC3, SNRK2.5, ZFHD1,
AT2G45500, AT2G34540, RSL2, SCRL22, XTH13, CLPR4, AT1G50603, SCPL9, AT1G49380, AT4G31880, AT1G61910, AT1G08900, PAH2, CYP76C7, LCR68, GDU7, AT2G20320, MAG1, AT3G55860, AT2G29590, AT5G01320, RLM1, AT4G26280, AT2G31090, AT5G61540,
APT5, CPK21, AT4G29400, AT5G64670, AT4G20362, AT3G24730, AT2G17300, AT5G04910, AT2G27980, AT1G24440, AT2G21920, AT1G20225, IMS2, NRT1.8, AT5G47700, RR22, AT1G13920, DUR3, AT1G64540, PPD5, AT5G45460, AT5G63700, AT2G22030, AT2G20010, MIR173,
CYCD3;2, AT3G18840, AT2G22100, AT5G65290, AT5G65015, AT3G61118, IKU1, AT4G00880, AT1G53210, AT4G12680, AT1G29830, RAB28, AGL71, ATBCAT-5, TROL, AT4G04790, AT3G12977, AT3G21790, AT1G19373, PWP2, bZIP44, AT5G65495, AT4G33550, AT1G29710, ARLA1D,
AT4G30940, AT1G64470, AMY2, AT1G01130, ARFB1A, AT2G14810, ATCS, AT1G66500, PGSIP2, AT2G25130, AT4G10500, AT3G14205, AT3G13820, AT1G61240, LHT1, AT1G73325, AT1G49730, GATA19, AT4G14500, AT5G41970, YSL1, AT5G64572, RAD23A, AT3G09585, AT3G04485,
AT5G63070, AT2G33090, AT5G40270, AT5G09443, EXPB1, FUS9, IWS1, AT1G27695, AT4G17350, AT4G35110, CDG1, TPS12, ROPGEF8, AT2G38180, CJD1, SDH7, AT5G44470, AT3G58196, AT1G29140, GLB3, AT3G02320, MUM4, RDR6, AT3G58130, AT2G47530,
AT5G57710, PAF1, AT4G29790, AT1G48745, AT3G01572, AT3G03570, AT3G48060, SHL1, AT1G51380, CCH, AT4G15650, TPPG, AT1G30455, AT4G20290, PI4K GAMMA 7, ABCI10, AT5G48270, CIPK23, ATMRK1, AT1G20790, AT3G62930, LCR75, AT1G03545, AT3G63510, AT5G26720,
ABCA4, AT5G39410, AT2G32050, AT5G45020, NF-YB12, CAT6, EIF4B2, AT4G23000, AT3G53065, WIH3, AT2G02148, ELF4-L4, ATCOAE, AT3G62580, AT1G49700, AT4G32700, APG10, AT2G35480, AT3G15430, MTR4, AT2G17280, THO1, ARFB1B, AT3G45660, AT3G09340,
AT1G60720, AT2G36690, HAM4, RS31a, TCP1, LON2, ETP1, NRT2.2, AT3G27900, AT5G44530, AT2G28440, MIR169g, AT4G18840, AT2G38640, SUMO1, ALDH10A9, AT1G64840, AT1G30300, AT2G43860, AT1G03106, PIRL6, SAL2, AT3G60490, scpl6, AT5G60590,
AT2G22620, GATL5, AT1G75388, AT3G08890, AT3G17230, AT4G16745, AT3G25233, LINC4, GLR1.3, CRTISO, AT2G23060, AT1G12870, ATP-PRT1, HMG2, AT3G24180, AT1G51770, ZFN3, CYP71B25, JAX1, AT4G14548, AT3G13950, SMC2, PPX1, FPF1, ROC5,
AT1G34041, AT1G34770, AT1G60070, AT1G53350, AT1G17450, PSBP-2, AT5G64710, AT1G71060, AT2G32470, AT2G31490, NPC4, AT4G15690, FLA18, AT3G10200, AT5G52420, AT5G11600, PRXR1, LCB2, BBX29, AT4G39810, AT1G21500, AT5G60964, AT4G22592, AT3G05425, AT2G33250,
AT4G01883, AGL72, AT1G56418, MGD2, AT1G72030, MUB2, NAGS2, FTSH12, AT1G67860, AT4G12590, LCD1, SYTA, AT5G67050, AT1G76290, AT5G64735, AT4G34670, AT5G57480, AT5G63150, AT4G32030, GID1A, AT3G27400, TRB3, NAC102, TBL45, AT5G11660,
AT1G63480, AT1G64370, NP2, ATL8, AT5G38396, AT5G45650, MGE1, MEF29, PAG1, SHA, AT1G08580, AT1G60370, LCR10, STO, PUP4, CRCK1, AT5G64180, AT3G21710, AT3G10035, AT5G16880, AT2G18590, AT3G15250, MORF4, AT1G26773, AT5G54990,
AT3G26010, AT4G39880, GDPD3, MIR162a, AT3G58910, AT5G23840, ECT5, AT1G27530, AT5G35320, SIR, AT5G26730, AT5G09995, AT1G71695, AT3G57157, AT5G53440, XTH10, ICME-LIKE2, AT3G41979, GSTF10, PFT1, AT5G53830, AT5G25930, AT3G44090, AT1G15790, AT2G22400,
MIR827, CKL13, GIL1, AT5G46680, SGP1, AT5G26800, AT4G19160, scpl21, AHP1, ACO2, DRD1, AT1G19200, AT2G19960, MIR399e, AT2G27460, ATG8B, CAM5, AT2G01100, AT4G19390, AT1G52470, AT3G50640, PAH1, AT1G53460, AT2G40240, CUTA,
UBQ7, AT3G21295, AIL7, FH, AT5G46140, TRM34, PCR11, AT4G29250, COL3, AT5G67390, PHT4;1, AT5G26300, AT2G41945, AT5G41110, PHB5, ENODL4, AT2G46915, AT1G48090, DPL1, AT4G11990, UMAMIT31, AT3G52570, AT4G09950, AT3G51930, SCA3,
AGP22, RNS2, AT5G37890, AT5G44562, AT1G74220, AT5G02970, AT1G56085, AT5G41320, UBQ10, AT4G13992, AT4G28230, AT1G78400, AT1G21395, MIR395c, AT1G33900, AGP20, AT4G18500, CRK25, AT3G04930, AT3G19850, AT2G26690, NDB4, AT5G18362, MGT9, TBL2,
EXO70H2, PHT1;1, AT3G11285, AT1G28530, AT5G46230, RTM3, AT4G28480, ISA3, GSK1, AT1G22470, UKL2, AT1G02952, PHT4;3, AT2G16250, SQD1, AT3G14670, AT2G36145, AT3G60540, RPS15AD, AT3G10912, AT3G17152, AT5G46810, scpl18, AT4G32785, ITPK1,
RALFL2, PMEI5, AT5G12100, AT1G16705, AT1G34480, XTH19, AT4G08455, SEP2, AT2G34400, AT4G26670, OCT6, ERF15, ENP, HMT2, ATJ6, AT3G24850, GATA9, OEP16-3, EMB1873, SLAH4, AT5G04045, SmD3, AT1G12290, AT2G17830, AT3G03270,
AT4G10150, EMB2765, NAC006, ER, AT1G56630, AT1G32360, AT4G02840, AT2G48090, AT1G68700, MYB62, AT5G66820, AT1G10020, AT1G62820, AT2G09795, CRT1a, PUB4, RBCS3B, AT1G34060, AT5G56452, AT1G67855, AT3G50373, AT5G10340, AT1G02150, FRL1, GONST1,
Phox3, AT2G33730, AT3G09480, CIPK20, AT4G15990, AT4G16650, AT4G36000, DMC1, AT1G71410, TAS1C, AT5G50270, J8, AT5G59850, CYP705A18, emb1187, AT1G28590, AT3G09035, AT3G14390, UGE5, AT1G25550, AT1G51110, IMPA-2, ECT8, AT1G17780, AT1G27090,
AT4G34810, HIK, AT1G37113, CCT, GK-1, AT5G66817, OPR2, AT5G39471, AT1G33910, AZG1, AT5G16610, TRM23, AT3G30730, PCME, AT2G18670, AT3G06760, MIR172e, AT1G20735, AT2G17140, AT2G41330, AT2G05400, AT1G25460, AT4G33140, AT3G12180, AT4G30240,
AT1G79130, YUC9, MIR776, AT1G64583, HAP13, emb2171, AT1G61730, AT5G15950, AT2G13295, MIR399a, RLP55, AT3G56930, AT2G46050, AT3G22421, AT5G64880, AT4G21215, RMV1, AT4G18380, AT4G24170, AT5G49610, AT2G46190, GSR 1, PBG1, BT5, FAP2,
AT1G16825, AT5G11290, SDR4, AT5G09270, AT5G18910, AT5G01365, AT4G35870, AT1G14930, PTI1-4, AT5G63040, TUB9, AT3G09032, AT1G71000, AT1G54530, BPM2, PAPS2, AT3G53810, AT1G18410, AT3G50210, GATL3, AT5G05330, AT4G30310, MTM2, AT3G19300, AT2G40120,
AT1G64830, AT1G58025, ECS1, MAPKKK20, AT4G14305, AT4G20230, AT4G04972, AT3G21470, AT5G48060, 5PTASE11, AT3G12880, REM1, AT2G27630, U60.2F, EMB2799, XPL1, NRT2:1, AT1G72550, NLP7, AtATG18a, AT4G23885, AT2G30730, AT4G18375, AT3G04500, AT4G29370,
AT4G15053, AT5G13350, AT3G50170, AT5G27530, AT5G44690, AT3G20365, AT2G43850, TTA2, AT1G72480, AT5G45350, AT1G13448, CLPB3, SAUL1, GSTF3, AT5G04000, RID2, AT5G35950, AT3G58900, NDB2, AT1G67620, AT5G19095, AT2G38660, AT1G36150, AT4G29890, AT3G19310,
AT5G52552, MRLK, ENODL6, SGR2, AT3G45540, AT3G59910, AT2G43310, ENODL10, RHS14, AT3G44510, AT3G62630, MGDC, AT4G13190, AT5G13090, AT3G43250, UXS6, SYNC1, MIR169m, AT5G38212, HEMC, PAP6, UMAMIT17, OBP4, AT2G37420, AT4G26950,
AT2G36330, SYP61, AT1G08040, JAG, AT4G38060, AT4G37250, AT4G17390, XYL4, AT4G01390, AT5G54700, NAP57, ATM1, AT5G61970, AT5G20447, AT1G61790, AT4G14290, AT1G49560, AT1G70990, PP2-A1, APR2, PHIP1, MIR171a, SIRANBP, AT4G16470, ECT6,
AMSH2, AT4G35750, AT3G09580, TRFL1, AT4G33540, AT2G29679, MT1B, NRAMP2, CNX2, NDA2, AT4G15680, CYP709B1, NSP3, TAO1, AT2G37510, NUDX23, AT3G03070, AT2G17660, AT5G25750, SCL5, MAPKKK13, AT5G60963, AT2G40270, AT5G06440, AT4G31130,
AT1G71850, TRIP-1, AT5G39240, ATG3, AT4G27020, CIP1, AT2G17080, AT5G60700, AT4G13505, SDE5, AT3G28430, CYCD6;1, AT2G13272, KLCR2, AT1G65295, AT1G35320, PDAT, AT5G04386, AT1G70505, AT5G05050, AT2G40205, AILP1, AT3G61800, AT4G05631, HB-7,
AT3G62080, AT3G02650, AT5G06800, AT4G15953, TIM23-2, AT3G59950, AT5G35110, AT4G21630, AT2G24020, MENG, AT5G53220, SUMO2, AT3G48570, AT4G01600, SKS1, AT3G17155, AT2G29830, AT5G37270, AT4G29360, AT2G38500, SRG3, RWA2, RRP4, AT4G33666, AT1G73980,
MYR2, AT1G30290, AT4G09190, ABO1, PUP14, SIGC, AT5G08750, AT1G69520, AT1G18773, AT3G19630, AT3G47170, CYP72A9, A/N-InvB, UGT80B1, RLK, EXPA2, AT2G39650, SNZ, PPCK1, AT4G01328, CYP71B4, AT1G59833, DET1, AT1G50100, NF-YA9,
AT4G34930, PEX19-1, AT3G09360, AT5G62570, EPR1, ATL4, BZO2H1, HYR1, AT1G79480, AT2G07362, MIR395f, AT3G23390, AT3G04050, PLA-I{gamma}1, AT2G22120, PIS1, EXPA8, AT5G11750, SIZ1, AT4G17070, ZAT7, TIM23-1, UBP22, AT4G24440, AT4G25620,
AT5G14430, AT3G47670, AT3G53310, PMSR3, AT4G24231, AT4G02220, SIP1;2, PEPC1, AT3G58720, AT3G48275, FKBP15-1, TBL18, SEC1A, AT1G12810, RABA1b, LFR, AT4G27530, PAPS3, AT1G56350, AT3G02880, AT3G05470, AT1G72020, AT3G15350, AT5G51780, ABCC4,
EGY1, ELF4, AT3G58600, PP7, WIP1, VTC4, GRIK1, AT1G02710, AT1G70900, AT1G77885, AT3G22968, AT1G61095, AT3G25545, AT5G22600, AT1G19000, WRKY32, AGD15, AT1G76280, AT1G23940, AT5G40670, MC2, AT5G04680, AT5G16950, GATA6, XTH25,
AT3G59620, AT2G22960, PPC2, AT5G13770, RGF3, AT1G68030, AT3G25572, AT2G46490, EMB2804, AT5G20790, AT4G16835, AT4G18950, AT5G02610, LecRK-I.9, KT5, AT2G24250, AT1G53040, AT4G11100, SMP2, AT1G17160, CRF8, B ALPHA, AAP8, RLP16, AT2G34380,
AT5G67150, AT5G19900, LST8-2, GDU6, AT5G62560, MIR863, DiT1, AT5G51170, bHLH39, AT1G78995, CPK14, AT1G10650, AT5G66052, AT5G38030, AT4G33490, AT4G21366, DOT5, PARG2, AT1G01570, APL, RABB1a, AT3G06330, TCP10, AT3G04640, TCP4,
AT1G77570, AT1G26580, LPA66, AT2G20500, NAKR1, AT5G25850, DYT1, TLP7, VEL1, AT1G76550, PPa4, AT1G33970, QUA3, CYCP1;1, AT2G26860, DWA1, AT1G51340, AT1G54575, AT1G55200, UMAMIT10, AT3G61810, PAP25, AT5G04050, AT1G19040, AT5G25000,
RLK4, AT2G46170, SKIP4, AT5G54890, AT1G23670, AT3G28190, ERF1, NTMC2T4, AT4G03450, PQL3, AT1G74205, AT1G77138, AT3G06620, RLP3, AT4G39925, LEW1, UPL6, XTH14, MYB12, AT2G32970, NUDT12, SOS1, AT3G09975, AT5G53451, CCA1,
AT1G17860, AT4G17180, AT1G03250, AT1G26680, AT3G05430, AT5G59600, AT1G71290, YUC2, RL5, RAB1A, FWA, FAC19, AT2G37730, AT4G27090, AT4G14490, TOPP3, AT5G65660, AT1G67530, NIT4, SBH1, AT5G51740, AT5G41605, AT5G43950, AT1G80850, AT1G20240,
AT5G61940, UBQ13, NOXY2, RPL27AB, AT1G28640, UBP17, CYC1BAT, AT3G01170, AT2G03490, SAG12, AT5G02960, PAP17, AT4G30740, MAMI, AT3G27860, AT1G28690, AT2G45126, AT2G23950, AT1G69330, PUB23, AT4G29100, PIMT1, BXL2, AT3G55700, SCPL49,
AT5G41510, AT5G52450, AT2G24140, ZIP8, AT2G17650, AT4G10870, AT2G05420, AT5G55510, AT3G21390, NAC095, AT3G21600, AT5G46871, AT1G68160, AT4G19190, AAPT2, AT5G60285, FLA20, AT4G37090, AT4G15670, AT2G42885, AT5G08300, AT3G16510, AT2G47720, AT5G49210, SPX3,
AT3G21360, AT1G47740, AT1G07050, AT1G54920, AT1G20490, FBA2, AT1G19715, ACHT3, AT3G56160, CAF1, AT5G52550, AT4G16540, CDT1B, AT3G53965, MIR826a, AT5G12300, AT5G09570, BUB3.1, AT5G25475, AT2G45610, AT1G18770, AT5G63190, AT1G78150, AT3G25240, MSL2,
AT3G52870, AT3G53560, AT3G20300, PRS2, SIG4, AT2G27720, AT5G18920, AT1G73600, AT2G21550, AT4G25610, MIR156a, AT4G26180, LZF1, AT1G80280, ERD3, GSTF5, AT2G23142, AT1G53163, RSW10, AT1G67150, MT3, BBX12, AT1G24575, AT3G27140, AT4G36510,
SAG18, AT1G08165, AT5G06670, FIP2, AT5G23170, HTA8, AT1G46696, AT3G59120, UGT78D2, PEX3, AT1G32950, AT5G39430, AT2G27480, DSS1(V), HVA22E, BCAT7, AT1G01115, AT3G13600, AT3G15080, AT1G19210, AT3G01960, MCM3, AT1G01230, AT1G03570, AT5G47380,
AT2G40081, AT1G31490, AT1G33055, AT1G70949, AT2G35140, RHD1, KICP-02, AT1G09245, PEN3, SBPASE, AT5G54820, AT1G30880, ISPD, AT2G38740, AT2G28080, TIP1;3, AT4G04340, CYP91A2, AT5G58660, ARPC1A, AT1G67600, AT4G19460, AT1G72950, AT4G15160, UGLYAH,
AT5G16130, AT5G62970, AT1G09150, AT4G14170, ATK4, ABCC2, GC4, AT4G21060, AT1G54070, RLK902, AT4G10010, MYB121, MIR2111a, AT3G49725, AT1G69290, AT1G23410, AT5G42510, PPa2, VRN2, AT5G47900, NLP1, AT1G24256, AGO9, AT2G16016, AT5G47970,
AMT1;4, PFA-DSP1, AT3G49100, AT3G55870, AT3G45210, MIR833a, AT1G53815, TDX, CPI1, TRM82, AT3G29130, AT4G00320, AT4G22265, AT5G58030, AT5G67265, AT2G22750, SPX4, PAP21, LIF2, AT5G04830, VHA-A1, AT2G30540, AT5G47430, AT5G16070, STZ,
GH9A3, AT1G28040, AT1G20800, RDH2, AT2G40500, AT3G43110, DEG15, AT2G43140, NGA3, AT5G63690, SEP4, NADK1, AT1G73580, AT1G24420, AT1G19070, CYP71B6, AT3G12730, GSTU14, AT1G75163, AT1G33490, AT1G13195, AT3G07720, AT5G66560, AT1G56080, SC35

Family: G2like
Product: Homeodomain-like superfamily protein
GEO sample: GSM1925311
